# LOC101885590

Organism: Danio rerio
Source: FishEnrichr library GO Biological Process 2018
Set type: genes annotated to a Gene Ontology biological process

Genes (46):
- ntf3 (neurotrophin 3)
- bmp7a (bone morphogenetic protein 7a)
- tgfb5 (transforming growth factor, beta 5)
- pink1 (PTEN induced kinase 1)
- dnaja3b (DnaJ heat shock protein family (Hsp40) member A3b)
- nme2b
- si:ch211-261n11
- fyna (FYN proto-oncogene, Src family tyrosine kinase a)
- prnprs3 (prion protein, related sequence 3)
- pmaip1 (phorbol-12-myristate-13-acetate-induced protein 1)
- wtap (WT1 associated protein)
- anp32b (acidic nuclear phosphoprotein 32 family member B)
- mstna (myostatin a)
- mstnb (myostatin b)
- nme2a (NME/NM23 nucleoside diphosphate kinase 2a)
- jak2b (Janus kinase 2b)
- anp32a (acidic nuclear phosphoprotein 32 family member A)
- trim69 (tripartite motif containing 69)
- bcl2a (BCL2 apoptosis regulator a)
- LOC100332902
- dnaja3a (DnaJ heat shock protein family (Hsp40) member A3a)
- dffa (DNA fragmentation factor subunit alpha)
- nme4 (NME/NM23 nucleoside diphosphate kinase 4)
- dapk3 (death associated protein kinase 3)
- nme3 (NME/NM23 nucleoside diphosphate kinase 3)
- bnip3 (BCL2 interacting protein 3)
- jak2a (Janus kinase 2a)
- stk33 (serine/threonine kinase 33)
- tgfb1b (transforming growth factor, beta 1b)
- mcl1a (MCL1 apoptosis regulator, BCL2 family member a)
- fynb (FYN proto-oncogene, Src family tyrosine kinase b)
- mcl1b (MCL1 apoptosis regulator, BCL2 family member b)
- LOC100329520 (inhibin beta B chain)
- bnip4 (BCL2 interacting protein 4)
- bag6l (BCL2 associated athanogene 6, like)
- gdf11 (growth differentiation factor 11)
- anp32e (acidic nuclear phosphoprotein 32 family member E)
- sf3b1 (splicing factor 3b, subunit 1)
- mettl3 (methyltransferase like 3)
- phkg1b (phosphorylase kinase, gamma 1b (muscle))
- si:dkey-23c22
- jak3 (Janus kinase 3 (a protein tyrosine kinase, leukocyte))
- dusp1 (dual specificity phosphatase 1)
- inha (inhibin subunit alpha)
- tgfb1a (transforming growth factor, beta 1a)
- bmp7b (bone morphogenetic protein 7b)
